cAMP-dependent protein kinase regulator activity
Homo sapiens, Harmonizome dataset GO Molecular Function Annotations 2025

Modulation of the activity of the enzyme cAMP-dependent protein kinase. (Gene Ontology, GO_0008603)

Link: http://amigo.geneontology.org/amigo/term/GO:0008603
Set type: molecular function
Association: gene-molecular function associations from curated gene annotations
Measurement: association by literature curation

Genes (12):
CXCL10, PKIA, PKIB, PKIG, PPP1R1B, PRKAG1, PRKAG2, PRKAR1A, PRKAR1B, PRKAR2A, PRKAR2B, SMOX
